Set: polypoidal
Species: Homo sapiens
Database: Harmonizome dataset GeneRIF Biological Term Annotations
Set type: biological term
Association: gene-biological term associations from literature-supported statements describing functions of genes
Measurement: association by literature curation

Genes (18):
- CETP (cholesteryl ester transfer protein)
- ARMS2 (age-related maculopathy susceptibility 2)
- SERPING1 (serpin family G member 1)
- VEGFA (vascular endothelial growth factor A)
- CD36 (CD36 molecule (CD36 blood group))
- C2 (complement C2)
- TLR3 (toll like receptor 3)
- ELN (elastin)
- SOD2 (superoxide dismutase 2)
- ABCG1 (ATP binding cassette subfamily G member 1)
- SERPINF1 (serpin family F member 1)
- CFI (complement factor I)
- CFH (complement factor H)
- TOMM40 (translocase of outer mitochondrial membrane 40)
- MMP9 (matrix metallopeptidase 9)
- CFB (complement factor B)
- MMP2 (matrix metallopeptidase 2)
- HTRA1 (HtrA serine peptidase 1)
